Organism: Homo sapiens
Source: miEAA, miRPathDB Reactome mature

microRNAs (6):
- hsa-miR-4288
- hsa-miR-615-3p
- hsa-miR-1231
- hsa-miR-193b-3p
- hsa-miR-632
- hsa-miR-324-5p

microRNA set: Mismatch Repair
